N-terminal peptidyl-proline dimethylation
Bos taurus, Gene Ontology annotations

The methylation of the N-terminal proline of proteins to form the derivative N,N-dimethyl-L-proline.

Identifier: GO:0018016
Parent terms: is a N-terminal protein amino acid modification
Aspect: biological process
Evidence codes: ISS sequence or structural similarity

Genes annotated directly (1):
- NTMT1 (N-terminal Xaa-Pro-Lys N-methyltransferase 1): involved in, ISS
